neoplasm (part 1 of 2)
Homo sapiens, Harmonizome dataset GWASdb SNP-Phenotype Associations

A benign or malignant tissue growth resulting from uncontrolled cell proliferation. Benign neoplastic cells resemble normal cells without exhibiting significant cytologic atypia, while malignant cells exhibit overt signs such as dysplastic features, atypical mitotic figures, necrosis, nuclear pleomorphism, and anaplasia. Representative examples of benign neoplasms include papillomas, cystadenomas, and lipomas; malignant neoplasms include carcinomas, sarcomas, lymphomas, and leukemias. (Experimental Factor Ontology, EFO_0000616)

Link: http://jjwanglab.org/gwasdb/gwasdb2/gwasdb2/go_trait/HP:0002664
Set type: phenotype
Association: gene-phenotype associations by manual GWAS curation
Measurement: genetic association by data aggregation from genome-wide association and other genetic association studies

Genes (3135):
FUT6, FUT2, DLGAP5, LGALS3, FBXO34, ATG14, HECTD4, SOCS4, MAPK1IP1L, WDHD1, ABO, TBPL2, ICAM1, GCH1, TUBB4B, GGT1, RAI1, NEDD4L, MCM2, ABCC4, FUT3, RIMBP2, HMGB4, BAZ2B, NT5C3B,
ALLC, TRIP13, HNF1A, MUC6, CD36, HCRTR2, CNBD1, RAI14, FGGY, ZFPM2, DBH, FAM3B, TPMT, FAM41C, WRN, LSS, PIEZO1, RASIP1, ABCA7, ADGRV1, FAM216A, AFP, SMARCA2, USP6, TNNI3K,
CSMD3, ZNF827, PPIP5K1, GLB1L3, RGL3, USH2A, DBP, UBXN4, FUT2BP, C12orf43, EXOC3L4, FUT1, APOE, OASL, FHIT, ATG2A, SYCE3, RPL18, SULT2B1, NUBP2, LHFPL3, CADPS, FLNC, B3GNT3, IQGAP2,
KANK1, TMC3, NTF3, SORCS2, PTPRD, RAD51B, FBXL7, TCN2, MAP4K1, TPO, SAMD4A, GPER1, TP53BP2, MID2, RAD21L1, GCNT2, PIGB, ALAD, CADM1, PLD5, CLYBL, TSC22D2, ATF3, RORA, MUSK,
ARSJ, HS6ST2, OSBPL9, MIR3667HG, CSMD2, MAP1A, NRG3, TRAPPC9, CA11, GSPT2, CSMD1, CHST11, UBL3, GADL1, FGG, TP53BP1, SOAT2, ACTN1, TTN, ANKRD44, PTPRR, ZNF215, PCDH9, JARID2, PRKN,
LNX2, DDX10, DENND4A, EFCAB9, SERPINA6, CR1, TUBGCP5, CASP9, KDM4C, SLC22A16, ADAMTS12, IFRD1, SNPH, TPRG1, STAB2, SORCS1, AAAS, COL19A1, RPH3A, GPR183, PIEZO2, AGBL1, ZNF626, UBAC2, MTSS1,
MN1, NINJ2, SMC5, CDK14, ASIC2, CTCFL, FOXO3, HLA-DRA, EPHA7, NIPSNAP3B, EHMT1, MCF2, CCDC169, SYT8, CELSR1, DOCK1, ST7, SHISA9, MRPS27, NALF1, EYS, ARL6IP6, PPP2R5E, MAPK10, COCH,
HNF4A, CORO2A, DCTD, SCIN, TRPM1, LOC100505718, NIPSNAP3A, CENPF, ABHD17C, DISC1, ASTN2, IFT38, ZBTB35, SLIT3, TGFBI, CC2D2A, FGFR2, RRM1, RNF34, DNAH3, RAB27A, GPR18, DOK6, ZNF516, PCDH15,
FILIP1, NAV2, CPD, ERC2, DCLK1, HDAC4, HMCN2, AKNAD1, ANGPT2, KICS2, ADGRD2, ADGRF4, CCDC149, PLA2G2C, CACNA2D3, MYT1L, TMEM132D, PPP2R5C, RBFOX1, GRIK1, ENPP1, TRRAP, CDH4, ACOXL, HMGCLL1,
MBOAT7, RBKS, C1QTNF7, DGKI, SOX5, XKRX, TLCD4, NOTCH4, KCTD1, ACKR1, SLC17A5, ARHGAP15, POLR1D, MECOM, RHBDD1, DNAH9, ADH1B, TMTC2, CAMK2A, RNASE11, RUBCN, EML1, KCNT1, PRR16, NIPAL2,
FLRT2, EMC2, SMURF1, TNFAIP1, OSBPL3, SLC22A12, TUSC3, NPM2, PALLD, XYLT1, NTM, CECR2, TG, PLD1, AKNA, PJA1, FHOD3, PLXNA4, MAGI2, PRDM16, DCHS2, KAZN, PRKG1, SPAG16, SIAH3,
LRP1B, HTR4, ZNF221, KCNK13, COL4A2, LMX1A, POR, FGFBP2, DSC2, SHANK1, PDSS2, CCBE1, THSD7A, TMCO4, MYO16, OR9Q1, C1QB, ANKLE1, SUCLG2, PLXDC1, TMPRSS11D, DNM1L, CAMTA1, LPP, MAP3K19,
GRM5, UBE2D3, ANXA2, MCC, ZDHHC6, COL1A1, FAM107B, FLJ45872, HS6ST3, PRMT8, RGS6, CNTN6, ANO9, CYP3A43, SCN2A, ENTPD4, ADGRD1, CCDC63, DLGAP2, XPR1, PRPF40A, KCNIP4, PEBP4, NSD1, ZNF596,
NKAIN2, ERMARD, MLXIPL, PARD3B, LHX6, MED15, MSH6, HNF1B, KCNT2, AKAP6, GPR65, ATRNL1, MUC7, LRRFIP1, RASGRF1, DSCAML1, NAV3, SEMA5A, TNFRSF11A, HDC, COL23A1, LINC00469, RPTOR, PTPRM, UVSSA,
ZNF214, SMOC1, PTPRB, ARHGEF40, PARS2, BCAS1, PPP2R2B, TMEM87A, LOC729970, LUZP2, GALNT18, PDE4D, SLK, GNAS, CLDN14, EXOC2, TTYH2, NDUFA3, STK10, ABCA12, CRTAM, FECH, IFT54, TRAF4, LARS2,
SLC25A19, GRM4, GABBR2, LAMA1, EPHB1, ST3GAL6, WWC3, ALDH7A1, SUSD1, SLC9A9, BAALC, XKR6, MASP1, CCDC61, CTBP2, DERA, GABRE, CHST9, CACNA2D2, PRKCB, SON, ZNF467, TOX2, EDARADD, DNHD1,
LOC339529, SCARA5, IRAG1-AS1, ABLIM2, EXOC4, SLC25A21, ZSCAN20, CIMAP2, IRAG1, NFIA, MICAL2, CC2D1A, NKAIN3, GALNT10, FCHO1, NOD2, ADAMTS2, SDHAF3, KLHL4, FUT5, PRKAG2, PRDM2, PPFIBP2, FLRT1, EVC2,
CSGALNACT1, CACNA1I, FIG4, UGDH, TNFRSF10A, AARS1, SESN1, KIRREL3, GAS7, ANO4, ADGRE4P, VIT, HDAC2, ENTREP2, DNMBP, TERT, CHRNA3, TOMM40, LPA, ALDH2, KITLG, HYKK, CLPTM1L, LDLR, ARID5B,
HLA-DPA1, SMAD7, LUC7L, PLCE1, DNAH11, NRXN2, HLA-DPB1, IKZF1, HLA-DQA1, IRF4, CCND3, SLC2A9, CDK10, BAK1, TMPRSS6, DAB1, ITPR2, RPL22L1, RYR2, CDKN2B-AS1, SRGAP1, DLG2, TSBP1, SLCO1B1, LNPEP,
DCC, ELMO1, IPO8, G6PD, GPX2, PTPRJ, CDH13, SP140, BTNL2, CACNA1C, CASC15, PSCA, TP63, CNTNAP2, KIF16B, DMRT1, SH2B3, ZNF365, LRFN2, MAGI1, ERBB4, EGFR, TACC3, TYR, MC1R,
MALRD1, GLIS3, FRMD4A, EMBP1, ATXN1, MLLT10, FOXP1, NXPH1, BARD1, TIPARP, MAD1L1, APP, COL13A1, ESRRG, ABCC1, HLA-DQB2, CNTN5, MACROD2, KIAA1217, GPATCH4, ADH7, CALCR, SGCD, THADA, TNPO3,
AIG1, FGF12, SLC51A, USP10, APBA2, RELN, SHLD1, CTIF, LIPC, SBF2, CLPB, FTO, AOX2P, KAT2B, ADARB2, WHRN, BMPR1B, ZFAND4, LINC00189, DEUP1, RCL1, HFE, SMAD6, ARHGEF10, FARP1,
CADM2, PIGU, KLHL32, CPS1, PKHD1, LSP1, RPS6KA2, PPA2, SLC4A7, CHEK2, SMC1B, SCARB1, KCTD10, OGFRL1, PAQR5, FRMD8, MARCHF1, SCUBE1, ANKS1B, SMG7, C2, PCSK6, CLIC5, MYNN, TGM5,
MTHFR, IQSEC3, WWOX, LINC01621, FRMD5, SUPT3H, MLPH, TOX, SASH1, MAN1B1, MAP2, MDGA2, ARFGEF1, GALNT1, SPMIP2, SHROOM3, LOC146513, PRKAA1, MSMB, ZMYND15, SNAPC4, BRAP, WDR72, CFAP61, TTYH1,
GALNTL6, LOC100507195, ITGB2, KCNJ3, FAM13A, CCDC174, LAMA2, LDB2, ASPA, IRAK3, ALKBH6, TNFRSF13B, ANKFN1, TPK1, NRXN3, CHD9, ADAMTSL3, PXDNL, ZNF385D, CYP2C8, PSMD3, CLIP3, ST8SIA6, USP45, PAX2,
HMGCR, CETP, SLX9, CCDC170, LHPP, ALPK3, GRIN2B, PTPRO, GPA33, AIFM2, SP100, ABCG2, MEMO1, BABAM1, GTSF1, RNF168, LINC00540, ARMC8, DPH6, SLC24A3, RBMS3, SRD5A3, MRPL23, ITPR1, RUNX1,
SEZ6L, EIF3E, C6orf89, ASS1, FBLN1, TFEC, NGEF, ITGA6, TBC1D22A, APOM, MACROD1, LIMCH1, GBA3, DOP1A, KIF13B, GNAI1, NUDT3, PITPNM3, DOCK5, CDH23, TMEM222, ALPL, CEP128, SCHIP1, SERPINB11,
HS3ST4, GARIN1B, LOC339862, UMODL1, ABCC11, GRID1, LINC00578, MED4, SLC8A1, GABRB1, AADACL3, APOC1, NBEA, ARID1A, ATP6V1E1, LOC728755, UBE2W, IQCJ, KCNB1, ELOVL6, GOLGB1, INSC, DIRC3, LOXHD1, MROH2A,
MTUS1, ADGRB3, POLR1HASP, THRB, ONECUT2, TMEM165, LYN, SAMD3, FAM111B, PDZRN3, MICOS10-NBL1, DCAF4, FAM163A, NUP160, SPTBN1, LRP5L, KMO, SCN3A, CSPP1, MAN2B2, PADI3, CFAP299, SLIT1, CD38, FGF6,
PELP1, SNAP25, OSBPL1A, ABCC5, FRMD6, SGK1, SNCA, SEMA3E, CLOCK, TRMT9B, NR5A2, ENTPD3, DTNB, ABCG8, PNPLA3, GP1BA, SLC14A2, NRG1, RTEL1, CDKAL1, MARCHF8, TAFA5, PADI6, PDCL2, HSP90AA6P,
CEBPE, CACHD1, CHD2, NBAS, APAF1, IKBIP, COL18A1, GCKR, GRM7, ABCA8, VTI1A, ZFYVE1, SLC2A5, MSH5, POU2AF3, HSD17B12, MTAP, TCF3, PVT1, GPLD1, ABI3BP, MCTP1, ZMIZ1, CPM, THPO,
WNK1, HELQ, ACAD10, GEN1, TMEM258, ITPR3, NDUFA13, RBFOX3, PEX6, ITGA4, HEATR3, TP53, GNB1L, KIF26B, SLC52A3, FAS, TTK, JAK2, SLF2, FAM20A, IREB2, CDYL2, ERAP1, ADH1C, XPO7,
ELL, TOX3, ATF7IP, DSCAM, TIMM23, LMO1, SPRED2, PHLDB1, PDE3A, HCG18, CNTN4, JAZF1, MRTFA, IFNLR1, LRP2, RBM39, PRRC2A, TNRC6B, CHRNB4, KIF1B, KCNIP1, MTUS2, CHN2, ALG14, UBASH3B,
INTS9, FBXO11, GPR149, SNTG1, PSORS1C1, LRMDA, HERC2, BNC2, MRPS17, DOCK7, PLA2G6, FARP2, PLPP3, SLC22A3, NEGR1, HBA1, TMEM79, CASP8, CTNNA2, MTMR3, SYK, FMN2, PRKD2, RHPN2, ZNF607,
COL25A1, CLSTN2, LNX1, EGR2, CCSER1, IRF8, SAMM50, CARD8, KIAA1328, SMG6, EEF1D, SOX6, RARS1, APOBEC3B, FAT4, UBE2L3, MGMT, CDH1, MCM3AP, PPM1E, TCF19, BCAT2, NELL1, NMRAL1, BARX1,
IL1RAP, LILRB4, TRAF5, ARHGAP35, CRTC1, CTNND2, JAKMIP3, GALNT13, NAA25, ADAM29, CDK6, TCF7L2, ARHGDIB, NDUFV3, PDE1A, ROBO1, BPTF, PIP4K2A, LIN28B, CBX7, PDE11A, AKAP13, RNF146, RPS11, ZC3HAV1,
MYH7B, FOXE1, PLOD3, PRKCE, ERGIC1, TYMP, TRMT2A, TSPAN15, GPR161, IL7R, DDC, CCDC162P, ADCY2, LINGO2, PLA2G4C, TMEM128, XBP1, PDLIM5, CALHM2, PDCD11, PALS1, SH2D4B, CDKN2B, PYGM, ERCC3,
RAB23, LOC339975, PEX14, MAP1LC3B2, METTL2A, SPINT1, DELEC1, BSG, SSR1, SLC26A3, GEMIN4, TLCD3A, BBS2, CHRM2, PLK3, RNF144B, DNAH6, CASZ1, PDZD2, RSU1, CERS5, GARIN2, GATAD2A, AGBL4, SDK1,
RGS7, EBF1, GATA3, CDK8, ABCC6, TFR2, SKAP1, SMAD3, KHDRBS2, CDCA7L, MAP4K4, EBI3, SUSD5, SLC6A3, PPFIBP1, POLR1H, UCK2, PRICKLE1, NOL8, ADH4, EEFSEC, KIAA1671, HLA-DQB1, DGKB, HAGLR,
CAPSL, BAG6, FGD5, DSE, P3H2, TOGARAM1, RASGRF2, ST6GAL1, CDH12, TMEM156, FCRL6, RNF43, SGMS1, RHD, CLCN6, LRRC31, CCDC88C, ITGAM, BAZ1B, RALY, SECTM1, TMEM248, TNFRSF19, ZBTB7C, MYLK,
ZNF652, SCFD2, CENPP, ZNF407, EIF2B3, PTPDC1, GTF2H1, KCNQ1, CLRN2, ABCF1, DEPDC5, WHR1, ADGRA3, NTN1, MBNL1, CFB, EIF2S1, PELI2, DCT, ZNF230, MUC1, RABEP1, BCAS3, CFAP43, DENND4B,
C1orf115, PTPRS, ADCY10, BACH1, PAX9, STXBP4, PTPRK, PTCH2, CACNB4, BPIFA3, MMP26, BRD1, TNIK, LHFPL6, CLINT1, ROBO2, EHBP1, NMRAL2P, MICAL3, AP1S3, CLASP2, ARHGEF3, CENPQ, OSBPL5, RERG,
GATAD2B, MIS18BP1, MICA, ECM2, ITGA9, SLC39A1, ABCA1, AKAP7, PREX2, PES1, PSORS1C2, SLX4, PTPRG, ODF2L, DLGAP1, SLC25A24, ABCC2, NAALADL2, BRIP1, VRK3, DMPK, ANKRD11, GALP, BRCA1, MRPL47,
RAB5C, GNA12, PSD3, ROR1, TMEM183A, SPIDR, SCLT1, SEZ6, MYO3B, ERN2, LINC00687, RANBP1, RAD21, NCAPH2, PPP1R18, ACTA2, PRCP, GABBR1, EPO, MMP25, TGFBR2, RIN3, LINC00336, MDM4, SYNPR,
POC1B, INTS2, DGKH, USP13, ATM, UROS, POLR1A, RNF39, POU2AF2, CCHCR1, VWA3B, FADS1, BCL2, PLCXD2, THSD4, ARHGEF19, FMN1, BET1L, CFTR, KSR2, DNAH17, UGT1A10, PBX2, RFWD3, CTSH,
TRAFD1, SLC7A8, RAB31, PLCB1, ADGRL2, STAM2, OCA2, LRRC4C, MEOX2, DCTN5, KCNE4, ATXN2L, SMYD3, AK5, TTC21A, TTC7A, ABHD8, VASP, CPEB1, HCG9, COL5A3, GJA3, ST6GALNAC3, SLC39A11, LOC400794,
PTPN2, SEMA5B, PIGF, ENTPD1, SPRYD4, PACSIN2, C1orf21, TMC1, CAMKMT, FBLN5, SLC22A17, NCOA6, HACE1, FBN1, KCNMB2, MMP16, SLC44A5, SMARCAD1, ASCC2, ALDH9A1, GPANK1, NSF, CWF19L1, CRHR1, P4HA3,
ARHGEF5, TMEM129, ZNF207, SPATA33, SLC14A1, CCND1, PARD3, HCN1, FAM234A, FANCA, OPRD1, STAT4, GAK, APBB1IP, MAP3K5, GRIA4, ARHGEF15, ABHD16A, DEF8, EIF2AK1, VARS2, SKIC2, SMG1, MUCL3, NPAS3,
LEPR, SEC16A, ATG10, TSPAN11, ULK4, CENPE, LAMA5, SREBF2, SLC6A17, EFCAB11, ZFP91, CMAHP, GRID2, NTNG1, PLEKHM1, EIPR1, TEX14, ADAMTS17, RIT2, RGS5, KIF24, DAB2, LEF1, POLD3, LDLRAD4,
ATP8B1, SURF4, TBXAS1, HSPA1B, AFG3L1P, MYO1D, PCDH7, IGFLR1, SLCO3A1, SMARCB1, CHMP4C, PLGRKT, IGF1R, AMPH, CHRNA5, PBX1, DPF3, DOCK9, DOCK2, USP34, HCG23, LGR4, CDH8, UTRN, FAM178B,
IL33R, FLACC1, CCDC3, ATE1, PAG1, ABCC3, SNX29, LMTK2, NHS, CA10, USHBP1, LY6G6C, APTX, GUCY1A2, LOC100287329, NR2F6, NANP, PLA2G4A, CEP350, TAMM41, RANGAP1, ESR1, TLL1, CARMIL1, ABLIM1,
ACAP1, LRRC34, MMP14, HORMAD2, EPAS1, ZBTB20, HECW1, UBAP2L, P2RY2, MRPL52, TIAM1, BACH2, ZNF804B, STK4, ZFP57, TAPBPL, RCHY1, VWDE, MX2, EMID1, DMD, CD80, TTC7B, QRSL1, ACTN4,
GRB10, HELZ2, PYY, ZC3H3, GSTM3, USF1, KDM1A, COL5A1, MAP3K21, LRRC69, COL11A2, KCNQ2, GPC5, HDAC9, EHD4, ZFAT, CSNK1A1, MEI1, ODAD2, PCNP, BAZ1A, ADARB1, BCR, TTC3, TMCC1,
CAMK4, PYGL, MED13, C11orf21, PLEKHG4B, RUNX2, CACNA1A, CAMKK1, EEF1G, FLOT1, LRRIQ4, SHANK2, ANKAR, ATP10B, CEMIP, SIM1, ZNF559, ZFYVE19, RIC1, SYT17, TPM4, NFKBIL1, HPGDS, IL13, LGR6,
FCRL5, SAXO5, ETV6, CPNE5, PODXL, NOC3L, IQCB1, USP6NL, ZAN, CPEB4, YIPF7, EML6, KCNMA1, DDX60L, EXT1, ACLY, NCAPD2, NEBL, SLC9C2, TRIM31, MAP3K7CL, SPRYD7, GRIN2A, LIN52, UQCC5,
ATF6, QPCT, MTCL1, NLGN1, CMBL, LARGE1, UNC5C, VWA7, SPTLC2, KDM4D, MIR99AHG, PITX1, DCLRE1B, ZEB2, CDKN2A, XXYLT1, CALD1, PRPF6, ARHGAP26, TNXB, FYN, TAX1BP1, CALN1, C6orf15, UBE2E2,
HEG1, SRRM4, KHNYN, N4BP2, PATJ, PPARA, ADAMTS9, TYW1, UST, SEMA3C, IL17F, SLC25A44, FBXW8, PTPRT, NID1, PRH1-PRR4, RECQL, FAT3, NDUFAF2, GFRA1, PLXDC2, LOC100129636, EMC8, PAK5, LOC100287010,
TET2, SLC39A6, SPOCK1, RNF32, ABAT, DOCK10, SLC25A16, VWF, RSPO2, AOX1, SPG7, TSEN2, KCNK10, KLF12, AMPD3, ABHD12, EMILIN2, LST1, LRGUK, PRDM14, BRCA2, MYO10, CREB5, CNPY4, UTP18,
OLA1, CEP89, IGSF21, CCND2, PKHD1L1, SLC35A3, SLC38A9, DRD2, RASGRP3, DBNDD1, SEC31A, CHST3, GPC6, CDK5RAP1, MEIOB, EIF4E2, COL24A1, KLHL23, PRKCA, PPIL3, LY6G6E, SIAH2, PARP1, LAMC1, PRKD1,
CIROZ, DDA1, TARBP1, PCSK9, KALRN, BBS12, NFATC2, C21orf91-OT1, STYXL1, RNASET2, FLYWCH1, LOC100507065, GREM1, MB21D2, ANO8, ANO3, OR12D3, FOXN3, BMP5, ERC1, DBT, GALNT17, KCTD16, PHF20, TTC29,
PM20D2, ITSN1, HSPBAP1, CDH17, GALNT5, WDR35, EEF1AKMT3, CRIM1, CENATAC, OPCML, FCGBP, FGF13, TMEM132C, SAXO1, MTMR6, SLC45A2, FRYL, FKBP1A, RPA2, HIVEP3, ZNF117, MT1A, FADS2, MYB, ARHGAP10,
ZMAT4, PTPN1, CLN3, DNAAF9, SLC17A3, MAPK4, TTI2, ADTRP, TFDP1, SLC7A7, TRIM10, LINC00536, PPT2, TNIP3, BICD1, CDC42BPB, ZNF767P, GABARAPL2, TESK2, MICB, ABHD10, IKZF3, RSRC1, RYR3, FGF14,
ZNF148, ALDH1A2, PRKAA2, GRIA1, TBX3, TFRC, RMST, GYS2, PLVAP, MAST4, SH2D3A, MAP3K1, AGAP1, SPTA1, CYP19A1, POU5F1, EHD3, ADAMTS6, CMKLR1, MYO9B, ZFAND5, HDLBP, SGF29, SP4, CPZ,
TEX41, FAM167A, XPO4, CGGBP1, BCL9, PLXNC1, DIO1, ST6GAL2, FER1L4, RHOQ, DDX4, TRERF1, ALDH1L2, TANC1, SCLY, TNNT3, CUBN, TRA2A, CACNG2, IL18R1, MYRF, CLDN11, SHROOM4, CDKL1, ACOT11
